Kinase: IRAK1 (interleukin 1 receptor associated kinase 1)
Organism: Homo sapiens
Source: PTMsigDB
Category: kinase substrate sites curated by PhosphoSitePlus

Substrates and sites (4):
- IRAK1 (interleukin 1 receptor associated kinase 1): T387; T209
- PELI1 (pellino E3 ubiquitin protein ligase 1): T80; S78; T86; T288; T127; S293; S125; S76; S82; S70
- PELI2 (pellino E3 ubiquitin protein ligase family member 2): T290
- STAT3 (signal transducer and activator of transcription 3): S727
